Disease: dyslexia
Species: Xenopus laevis
Database: Alliance of Genome Resources disease annotations
Description: A reading disorder resulting from a developmental reading disability involving the inability to process graphic symbols resulting in impairment of reading ability.
Identifier: DOID:4428
Synonyms: Developmental Dyslexia; developmental dyslexias; developmental reading disabilities; Developmental Reading Disability; Developmental Reading Disorder; developmental reading disorders
Parent terms: is a reading disorder; is a language disorder
Child terms with annotated genes: Stormorken syndrome (2)
Evidence codes: IEA electronic annotation

Associated genes (7):
- foxp2.L (forkhead box P2 L homeolog): implicated via orthology, IEA based on FOXP2 (Hsa)
- dnaaf4.L (dynein axonemal assembly factor 4 L homeolog): implicated via orthology, IEA based on DNAAF4 (Hsa)
- foxp2.S (forkhead box P2 S homeolog): implicated via orthology, IEA based on FOXP2 (Hsa)
- drd4.L (dopamine receptor D4 L homeolog): implicated via orthology, IEA based on DRD4 (Hsa)
- dcdc2.S (doublecortin domain containing 2 S homeolog): implicated via orthology, IEA based on DCDC2 (Hsa)
- dcdc2.L (doublecortin domain containing 2 L homeolog): implicated via orthology, IEA based on DCDC2 (Hsa)
- drd4.S (dopamine receptor D4 S homeolog): implicated via orthology, IEA based on DRD4 (Hsa)

Further genes annotated to more specific terms (2):
stim1.L, stim1.S
